# regulation of mitotic spindle organization

Organism: Candida parapsilosis CDC317
Source: Gene Ontology annotations
Aspect: biological process
Evidence codes: IEA electronic annotation

Any process that modulates the rate, frequency or extent of the assembly, arrangement of constituent parts, or disassembly of the microtubule spindle during a mitotic cell cycle.

Genes annotated directly (1):
- CDC24 (Rho family guanine nucleotide exchange factor): acts upstream of or within, IEA

Further genes annotated to more specific terms (2):
- AFL1 (inositol polyphosphate kinase)
- CPAR2_702230 (Ran guanyl-nucleotide exchange factor)

Identifier: GO:0060236
Synonyms: regulation of mitotic spindle organisation
Parent terms: is a regulation of spindle organization
Regulates: regulates mitotic spindle organization
Child terms with annotated genes: regulation of mitotic spindle elongation (spindle phase three) (1); regulation of mitotic spindle assembly (1)
